# positive regulation of smoothened signaling pathway

Organism: Homo sapiens
Source: Harmonizome dataset GO Biological Process Annotations
Set type: biological process
Association: gene-biological process associations from curated gene annotations
Measurement: association by literature curation

Any process that activates or increases the frequency, rate or extent of smoothened signaling. (Gene Ontology, GO_0045880)

Genes (26):
- PRRX2 (paired related homeobox 2)
- GLI1 (GLI family zinc finger 1)
- DYNC2H1 (dynein cytoplasmic 2 heavy chain 1)
- FOXA2 (forkhead box A2)
- ULK3 (unc-51 like kinase 3)
- SHOX2 (SHOX homeobox 2)
- INTU (inturned planar cell polarity protein)
- EVC (EvC ciliary complex subunit 1)
- DCDC2 (doublecortin domain containing 2)
- FGF9 (fibroblast growth factor 9)
- GAS1 (growth arrest specific 1)
- CHSY1 (chondroitin sulfate synthase 1)
- SHH (sonic hedgehog signaling molecule)
- SFRP1 (secreted frizzled related protein 1)
- GPC3 (glypican 3)
- KIF7 (kinesin family member 7)
- CTNNA1 (catenin alpha 1)
- STK36 (serine/threonine kinase 36)
- IFT172 (intraflagellar transport 172)
- IHH (Indian hedgehog signaling molecule)
- PRRX1 (paired related homeobox 1)
- POR (cytochrome p450 oxidoreductase)
- IFT80 (intraflagellar transport 80)
- WNT9A (Wnt family member 9A)
- SMO (smoothened, frizzled class receptor)
- FOXA1 (forkhead box A1)

Link: http://amigo.geneontology.org/amigo/term/GO:0045880
